Gene-disease associations from all sources, text mining included, DisGeNET
Organism: Homo sapiens

Neoplasm of minor salivary gland: ETV6, KRAS
Neoplasm of scrotum: FLI1
Neoplasm of skin with adnexal differentiation: TMEM207
Neoplasm of temporal lobe: BRAF
Neoplasm of the posterior pituitary: NF2, PDGFB, SMARCB1, SUFU, NKX2-1
Neoplasm of uncertain behavior of lymphoid, hematopoietic and related tissue, unspecified: CASP8
Neoplasm of uncertain or unknown behavior of testis: STK11
Neoplasms, Connective Tissue: HMGA2
Neoplasms, Fibroepithelial: MED12
Neoplasms, Hormone-Dependent: AKR1C1, AKR1C2, AKR1C3, MMP11
Neoplasms, Nerve Tissue: ENO2
Neoplastic C-Cell Hyperplasia: CALCA
Neoplastic disease of uncertain behavior: CLDN4, KRT7
Nephroangiosclerosis: ACE, NOTCH3
Nephroblastoma, favorable histology: PTP4A3, PPP1R2C, MTDH
Nephroblastomatosis: DIS3L2, BMPER
Nephrogenic Diabetes Insipidus, Type II: AQP2, AVPR2, PRKCA
Nephrogenic adenofibroma: BRAF
Nephrogenic metaplasia: PAX8
Nephrogenic rest, intralobar: WT1
Nephrolithiasis-Osteoporosis, Hypophosphatemic, 1: SLC34A1
Nephrolithiasis-Osteoporosis, Hypophosphatemic, 2: SLC9A3R1
Nephronophthisis - medullary cystic disease: HGF, PKHD1
Nephronophthisis type 4: NPHP4
Nephronophthisis-like nephropathy: XPNPEP3
Nephropathic cystinosis: CTNS, CYP51A1, LRP2, VNN2, VNN1
Nephropathy with Pretibial Epidermolysis Bullosa and Deafness: CD151
Nephrosis and Glomerulosclerosis: RAC1, SALL1
Nephrotic Syndrome - Frequently Relapsing: ALB, MS4A1, CABIN1, KRT20, IGAN1
Nephrotic Syndrome, Congenital, With Ocular Abnormalities And Congenital Myasthenic Syndrome: LAMB2
Nephrotic syndrome with focal and segmental hyalinosis: ACTN4, ACE, TRPC6
Nephrotic syndrome with focal and segmental sclerosis: ACTN4, ACE, TRPC6
Nephrotic syndrome with focal glomerulonephritis: ACTN4, ACE, TRPC6
Nephrotic syndrome, focal and segmental glomerular lesions: ACTN4, ACE, TRPC6
Nerve Entrapment: COX8A, EPO, PRB1
Nerve Growth Factor Measurement: RPH3A, KHDRBS2, LIPM
Nerve Root Compression: IDUA, VIM
Nerve compression syndrome: MAG, UCK1, MPZ, PMP22, REEP1
Nerve paralysis: NF2, PMP22
Nerve root irritation: CSF2, LAMC2
